vitamin A metabolic process
Mus musculus, Gene Ontology annotations

The chemical reactions and pathways involving any of the vitamin A compounds, retinol, retinal (retinaldehyde) and retinoic acid, all of which are derivatives of beta-carotene.

Identifier: GO:0006776
Synonyms: vitamin A metabolism
Parent terms: is a retinoid metabolic process
Child terms with annotated genes: vitamin A biosynthetic process (1)
Aspect: biological process
Evidence codes: IBA biological aspect of ancestor; IDA direct assay; IEA electronic annotation; IMP mutant phenotype; ISO sequence orthology; ISS sequence or structural similarity

Genes annotated directly (3):
- Lipa (lipase A, lysosomal acid type): acts upstream of or within, IMP PMID:27354281
- Lrat (lecithin-retinol acyltransferase (phosphatidylcholine-retinol-O-acyltransferase)): acts upstream of or within, IDA PMID:11108736 | involved in, IMP PMID:28758396; IBA
- Rbp1 (retinol binding protein 1, cellular): involved in, IEA; ISS; ISO

Further genes annotated to more specific terms (1):
Ces1e
